Organism: Homo sapiens
Source: Human Reference Atlas ASCT+B tables
Organ: peripheral nervous system
References: Kiyokawa (2011) https://doi.org/10.1002/ar.21516; https://doi.org/10.1002/ar.21516

Protein markers (1):
NOS1

Cell type: submandibular ganglion nNOS neuron, peripheral nervous system
Located in: submandibular ganglion
